# THP1_HAEMATOPOIETIC_AND_LYMPHOID_TISSUE

Organism: Homo sapiens
Source: Harmonizome dataset CCLE Cell Line Proteomics
Set type: cell line
Association: gene-cell line associations by differential expression of genes across cell lines
Measurement: protein expression by mass spectrometry

Acute Myeloid Leukemia cell line (Cancer Cell Line Encyclopedia)

Genes (339):
LIN7C, ERBB2, FARP1, UBOX5, SREBF2, PSMG3, MAP3K20, PRR15, LRP1B, PPP1CB, TMEM141, LARS2, SLC3A2, SLC8A1, VPS41, SLC20A2, ICA1, ZBTB20, INAVA, ACTR1A, ARIH1, KIF13A, ZFHX4, SH3PXD2B, ELL2,
IGFBP5, AP1AR, EMC2, SNX4, ATP2A2, MLYCD, DTX3, TRAM1, CHP1, STK11IP, SCAMP4, MEA1, PTCD3, TUFM, CHD7, MORF4L1, SPAG9, SFI1, GHDC, ZNF114, TIFA, ZNF503, ZDHHC20, CP, HIVEP1,
STAT5B, ANGEL2, ULK3, RAB9A, TMPRSS4, FBXO42, LMNB1, ARMCX1, BLNK, TMEM161A, ATP2C1, SLC12A6, AFF4, NCAPD3, MMS19, GON7, PAK4, RPL18A, OGFOD3, UBE2D4, GNG2, ALYREF, LRP1, HNRNPA1, SF3A1,
MATR3, TNRC6B, GPKOW, DTX2, SGPP1, MGAT4B, B3GNT3, MRPL35, HMOX1, PLPP6, UQCC6, CENPC, C2orf68, FURIN, ECH1, USE1, SPIN2B, CCT2, USP11, TMEM9, TM2D3, UMPS, TAF3, RPL12, HOMEZ,
CEP112, ARMCX3, EEF1D, GOLGB1, RAB35, PLEKHG3, S100A16, TAMM41, SUPT5H, ANAPC1, SPTBN2, DPY19L1, SIVA1, MECR, ATG16L1, HLA-E, ANAPC11, GNL2, EGFR, SLC37A2, MTRF1, ACD, REXO2, MCRS1, HSBP1,
STAG1, KDELR3, MED23, STON1, MTHFR, EIF3G, NCK1, SRCAP, EIF4G3, HACD3, PIGT, CDC37, SLC4A7, NR2F1, STK32C, ARPC1B, FUBP1, TWF1, RAB34, ANKRD22, CARMIL2, XIAP, LAD1, ARMC10, CHID1,
COPB1, TENT2, GLG1, CHMP2A, FBXL15, PDE3B, EDIL3, SPNS1, SLC1A5, UTP20, KRT79, PTRH1, KBTBD2, FBXO45, GLMP, MAP7D2, SOX4, PCLAF, VTI1A, SVIP, PNMA5, CKAP2, GNG10, KIFBP, SRPK2,
MYO6, NUDT8, YY1, TRIP11, DPY19L3, TXNIP, CBR3, ZFYVE26, ZNF579, NDUFB8, AP1M2, COA1, SELENOO, FAAH, GTF2H3, CASP3, TPM1, FBL, GIT2, HNRNPH2, MAP2K1, TMEM181, U2AF2, ESRP1, FPGS,
POLR2B, RABL2B, PHF20, MRPS34, TNIK, CDC40, TMEM245, VAMP3, MRPL28, ATP5PD, OXCT1, MYO5C, CA5B, MYO1E, IGF2BP3, BEND3, ELAPOR1, CCND1, AKAP6, LOXL4, IQSEC2, PUF60, PTPN13, ARHGAP17, HP1BP3,
COG1, UTP14A, TBC1D22B, SMG1, UHRF1, ABCB8, METAP1D, ATXN2L, KARS1, NCAPD2, TBCD, IQSEC1, NLE1, ATP6V0C, SMARCAD1, EPPK1, CMC2, COG5, NMT1, DNM2, SUPT6H, RBM41, HKDC1, EIF3L, MEPCE,
ATF7IP, BCCIP, CRYBG2, LZTS1, SDK1, COMMD7, WNK1, ARFRP1, RFC4, FLNA, SEPTIN2, PIK3CA, IDH1, FN1, THUMPD3, MUC1, TOM1L2, SPOP, SEC23A, DPCD, FRMPD3, OSMR, ZMYND8, MRPL58, MCM2,
CYP2S1, LACTB, ANAPC10, HBG1, TUBB4B, TPRG1L, TBPL1, ALG9, TRUB1, TGFB2, EXOC5, LRRC59, NDUFAF2, ANAPC7, NUP88, MAP3K3, KIF18A, CBX2, PRUNE1, SOX6, POLR3C, PSMB5, CD2AP, SLC5A6, HM13,
RIOK3, TSLIG2, MAVS, PFKFB3, ITIH3, NMNAT1, ATP1A1, RIPOR1, BCL2L15, CTAGE1, F2, HS1BP3, LIMK1, COL2A1, DHX29, PEX2, LTBP4, MTA3, OCRL, GPATCH2, DCAF11, ACO1, PFDN1, COX7A2L, PAX6,
NDUFC1, DHX8, SLC38A7, DVL1, UBE3A, OASL, RTN4, RINT1, PCNT, PPM1A, DAD1, SNRPA, S100A13, MIPEP

Link: https://depmap.org/portal/cell_line/THP1_HAEMATOPOIETIC_AND_LYMPHOID_TISSUE
